spermatogenic failure 24
Xenopus tropicalis, Alliance of Genome Resources disease annotations

A spermatogenic failure characterized by multiple morphologic abnormalities of the flagella, malformed sperm heads, and very low sperm counts that has material basis in homozygous or compound heterozygous mutation in the CFAP69 gene on chromosome 7q21.13.

Identifier: DOID:0111929
Synonyms: CFAP69-RELATED CONDITION; SPGF24
Parent terms: is a autosomal recessive disease; is a spermatogenic failure
Evidence codes: IEA electronic annotation

Associated genes (1):
- cfap69 (cilia and flagella associated protein 69): implicated via orthology, IEA based on CFAP69 (Hsa), Cfap69 (Mmu)
